Organism: Homo sapiens
Source: Harmonizome dataset GO Cellular Component Annotations 2015
Set type: cellular component

Genes (10):
- GLUL (glutamate-ammonia ligase)
- ADGRG1 (adhesion G protein-coupled receptor G1)
- SCN7A (sodium voltage-gated channel alpha subunit 7)
- GFAP (glial fibrillary acidic protein)
- KCNJ10 (potassium inwardly rectifying channel subfamily J member 10)
- EZR (ezrin)
- GRM5 (glutamate metabotropic receptor 5)
- GRM3 (glutamate metabotropic receptor 3)
- SIRT2 (sirtuin 2)
- PINK1 (PTEN induced kinase 1)

Gene list: glial cell projection
A prolongation or process extending from a glial cell. (Gene Ontology, GO_0097386)
Link: http://amigo.geneontology.org/amigo/term/GO:0097386
